GOCC_SPERMATOPROTEASOME_COMPLEX
Homo sapiens, MSigDB 2026.2.Hs, GO cellular component

spermatoproteasome complex

Exact source: GO:1990111

Members (18):
- PSMB9 (proteasome 20S subunit beta 9)
- PSMB8 (proteasome 20S subunit beta 8)
- PSMB6 (proteasome 20S subunit beta 6)
- PSMA8 (proteasome 20S subunit alpha 8)
- PSMB2 (proteasome 20S subunit beta 2)
- PSMB7 (proteasome 20S subunit beta 7)
- PSMA6 (proteasome 20S subunit alpha 6)
- PSME4 (proteasome activator subunit 4)
- PSMA3 (proteasome 20S subunit alpha 3)
- PSMB3 (proteasome 20S subunit beta 3)
- PSMA5 (proteasome 20S subunit alpha 5)
- PSMB4 (proteasome 20S subunit beta 4)
- PSMB10 (proteasome 20S subunit beta 10)
- PSMA4 (proteasome 20S subunit alpha 4)
- PSMA2 (proteasome 20S subunit alpha 2)
- PSMB1 (proteasome 20S subunit beta 1)
- PSMA1 (proteasome 20S subunit alpha 1)
- PSMB5 (proteasome 20S subunit beta 5)
